microRNA set: autolysosome lumen (GO:0120282)
Species: Mus musculus
Database: miEAA, GO Annotations indirect mature

microRNAs (13):
mmu-miR-10a-5p, mmu-miR-10b-5p, mmu-miR-1195, mmu-miR-1199-5p, mmu-miR-3064-3p, mmu-miR-3075-5p, mmu-miR-3089-5p, mmu-miR-3109-3p, mmu-miR-339-5p, mmu-miR-5135, mmu-miR-665-3p, mmu-miR-706, mmu-miR-804
